# PMC3815023 F2

Organism: Homo sapiens
Source: Enrichr library PFOCR Pathways 2023
Set type: genes read from a pathway figure of a published paper
Resource: https://pfocr.wikipathways.org/

Genes (14):
CDK2 BUB3 CDC6 PUF60 MAGOH PCNA AQR RAD21 SKP2 CDC20 RBM22 CHERP SMAD4 CCDC12

Study: PMC3815023
